Organism: Homo sapiens
Source: miEAA, GO Annotations indirect mature

microRNAs (124):
hsa-miR-6835-3p, hsa-miR-216a-3p, hsa-miR-651-3p, hsa-miR-16-5p, hsa-miR-548ac, hsa-miR-4650-3p, hsa-miR-548ah-3p, hsa-miR-6739-5p, hsa-miR-7156-3p, hsa-miR-4451, hsa-miR-1252-3p, hsa-miR-3202, hsa-miR-5093, hsa-miR-548bb-3p, hsa-miR-4536-5p, hsa-miR-4293, hsa-miR-412-3p, hsa-miR-8067, hsa-miR-548aj-3p, hsa-miR-5588-3p, hsa-miR-548g-5p, hsa-miR-6837-3p, hsa-miR-6508-5p, hsa-miR-1304-5p, hsa-miR-3184-5p,
hsa-miR-485-5p, hsa-miR-548ae-3p, hsa-miR-218-5p, hsa-miR-186-5p, hsa-miR-4645-3p, hsa-miR-511-5p, hsa-miR-335-3p, hsa-miR-933, hsa-miR-8066, hsa-miR-548aj-5p, hsa-miR-27a-3p, hsa-miR-29a-3p, hsa-miR-548d-3p, hsa-miR-6740-3p, hsa-miR-6745, hsa-miR-4487, hsa-miR-299-3p, hsa-miR-423-5p, hsa-miR-5194, hsa-miR-4526, hsa-miR-548am-3p, hsa-miR-20b-5p, hsa-miR-19b-3p, hsa-miR-3529-5p, hsa-miR-106b-5p,
hsa-miR-548h-3p, hsa-miR-3190-3p, hsa-miR-3929, hsa-miR-6733-5p, hsa-miR-30c-5p, hsa-miR-548j-3p, hsa-miR-128-3p, hsa-miR-513a-5p, hsa-miR-4651, hsa-miR-1914-3p, hsa-miR-873-5p, hsa-miR-362-3p, hsa-miR-29c-3p, hsa-miR-24-3p, hsa-miR-6754-3p, hsa-miR-4528, hsa-miR-3649, hsa-miR-19a-3p, hsa-miR-3975, hsa-miR-3681-3p, hsa-miR-363-5p, hsa-miR-548e-5p, hsa-miR-548aw, hsa-miR-548x-5p, hsa-miR-548x-3p,
hsa-miR-4796-3p, hsa-miR-2467-5p, hsa-miR-6884-5p, hsa-miR-3660, hsa-miR-608, hsa-miR-155-5p, hsa-miR-4682, hsa-miR-548f-5p, hsa-miR-5186, hsa-miR-4668-5p, hsa-miR-203a-3p, hsa-miR-93-5p, hsa-miR-3188, hsa-miR-4533, hsa-miR-6734-5p, hsa-miR-551b-5p, hsa-miR-6782-5p, hsa-miR-558, hsa-miR-17-5p, hsa-miR-6832-5p, hsa-miR-708-3p, hsa-miR-144-3p, hsa-miR-8077, hsa-miR-4735-5p, hsa-miR-4428,
hsa-miR-4433a-5p, hsa-miR-548z, hsa-miR-484, hsa-miR-4424, hsa-miR-6765-5p, hsa-miR-7844-5p, hsa-miR-589-3p, hsa-miR-29b-3p, hsa-miR-4478, hsa-miR-3160-3p, hsa-miR-379-5p, hsa-miR-188-3p, hsa-miR-519d-3p, hsa-miR-1468-3p, hsa-miR-3153, hsa-miR-140-3p, hsa-miR-6738-5p, hsa-miR-548aq-3p, hsa-miR-656-3p, hsa-miR-6075, hsa-miR-20a-5p, hsa-miR-450a-1-3p, hsa-miR-27b-3p, hsa-miR-329-3p

microRNA set: endoribonuclease inhibitor activity (GO:0060698)
